Echis ocellatus: curated Gene Ontology annotations
Source: UniProt-GOA
Evidence codes: EXP inferred from experiment; IC inferred by curator; IDA direct assay; ISS sequence or structural similarity

negative regulation of renal sodium excretion (biological process, GO:0035814)
- Asp-Eoc51 (Renin): involved in, IC PMID:28734982
- Asp-Eoc123 (Renin): involved in, IC PMID:28734982

positive regulation of artery smooth muscle contraction (biological process, GO:1905656)
- Asp-Eoc51: involved in, IC PMID:28734982
- Asp-Eoc123: involved in, IC PMID:28734982

positive regulation of blood pressure (biological process, GO:0045777)
- Asp-Eoc51: involved in, IC PMID:28734982
- Asp-Eoc123: involved in, IC PMID:28734982

positive regulation of vasoconstriction (biological process, GO:0045907)
- Asp-Eoc51: involved in, IC PMID:28734982
- Asp-Eoc123: involved in, IC PMID:28734982

proteolysis (biological process, GO:0006508)
- Asp-Eoc51: involved in, IDA PMID:28734982
- Asp-Eoc123: involved in, IDA PMID:28734982

L-amino-acid oxidase activity (molecular function, GO:0001716)
- B5U6Y8 (L-amino-acid oxidase): enables, ISS

aspartic-type endopeptidase activity (molecular function, GO:0004190)
- Asp-Eoc51: enables, IDA PMID:28734982
- Asp-Eoc123: enables, IDA PMID:28734982

extracellular region (cellular component, GO:0005576)
- Q14FJ4 (Zinc metalloproteinase/disintegrin): located in, EXP PMID:11852062
- Svmp3-Eoc22 (Zinc metalloproteinase-disintegrin-like EoVMP2): located in, EXP PMID:12893057
- Asp-Eoc51: located in, IDA PMID:28734982
- Q3BER1 (Disintegrin ocellatusin): located in, EXP PMID:11852062
- B5U6Y8: located in, EXP PMID:19026773
- B5U6Y4 (Phospholipase A2 homolog): located in, EXP PMID:23747272
- Asp-Eoc123: located in, IDA PMID:28734982
- A8YPR6 (Snake venom metalloprotease inhibitor 02D01): located in, EXP PMID:18029259
